# Epsin family

Organism: Homo sapiens
Source: HGNC gene groups

Epsins are a family of endocytic adaptor proteins composed of 3 paralogs: EPN1, EPN2 and EPN3. Epsins are known to be involved in the first steps of endocytosis in particular there is evidence that they have a specific role in cargo selection and coat assembly. From a structural perspective, epsins share a similar protein structure. They possess an epsin N-terminal homology (ENTH) domain necessary to bind PtdIns(4,5)P2 at the PM, two or three ubiquitin interacting motifs (UIMs) known to bind to ubiquitinated cargoes, and the aspartate-proline-tryptophan (DPW) and asparagine-proline-phenylalanine (NPF) motifs that interact with the clathrin machinery. Since the protein structure of the three isoforms is similar, redundant functions have been observed in endocytosis, regulation of the actin cytoskeleton during clathrin-mediated endocytosis, and development. References: PMID:33617023, PMID:37217282.

Members (3):
- EPN3 (epsin 3)
- EPN2 (epsin 2)
- EPN1 (epsin 1)

Identifier: HGNC group 3531
